THAP2 (THAP domain containing 2)
Homo sapiens, ChEA3 tissue library, endocrine glands

Content: genes co-expressed with the factor in samples of this tissue

Co-expressed genes (300):
SLC25A18, FBXO4, FAH, RP11-430H12.2, HNRNPA1P42, AC002075.4, CTD-2575K13.6, RP11-126O22.1, RP11-344N17.12, RP11-34P13.16, CTD-2561J22.1, ZNF971P, LLNLF-176F2.1, ATP6V0CP3, RP11-366M4.15, RP11-478C6.1, ZUP1, SLC25A26, YBX1P6, CELP, SLC6A11, LIPC, TMEM11, RP11-297L17.6, SPATA21,
ANKRA2, STX2, RD3, ERMN, RP11-291L22.9, DISP3, TCEA1P2, BAHD1, RP11-175B9.2, CIAO3, RADX, RUVBL1, RBMY2FP, SLC6A16, MXI1, YBX1P10, CCDC197, MRPL12, CLLU1, CLEC1A, MCRIP1, TMC1, HNRNPA1P8, BCAS4, SLX1B,
BTG3, TRMT6, C16orf95, KRT1, PIGC, PITHD1, C1orf105, POLR2G, RP11-887P2.3, EEF1A1P14, PFN1P1, KLHL35, RP11-599B13.6, IGHVII-23-1, FBXO43, CPS1, PRDX2P1, RP11-100N21.1, MTND1P10, MICU2, IZUMO2, HEMGN, TAF7, STRADB, RTKN2,
AAMDC, DNAJA4, CHP2, DDX55, C1orf50, RP11-52B19.10, AC019109.1, FTH1P5, RPSAP54, PTAFR, TKFC, MRPL22, TAF1A, BOLA2B, AC016712.1, PCDHB16, ARPC1A, SLC13A1, GRM1, ICOSLG, PANO1, PLEKHJ1, CASTOR3P, KCNN1, PRRT3,
SCAND1, SLC25A51, WDR83OS, GSTO2, SNCA, KIF19, CELF5, RAB8A, IARS2P1, GMPR, CTB-50E14.5, C1orf167, COG4, C14orf39, OCIAD2, WDR17, PAM16, SULT1C4, BOLA2, RPS14P8, ISCA1P1, TBC1D17, CHRNB4, GADD45GIP1, FTH1P21,
SIRAL1, RPSAP44, IQCC, GSTT4, MED12L, C18orf32, ISCA1, RPL21P134, DNAI7, AC069542.1, COA4, RP11-570G20.1, MEFV, RPF2, RP11-486A14.1, AHI1, RP11-624J6.2, ZSCAN12, POMC, QRSL1, SMYD4, WNK4, AASS, HBBP1, PGAM1P5,
SDHAF4, SLC2A1, ZDHHC24, TRIP13, CENPI, TRERF1, AMD1P4, MRPS11, KLF3, IRAG1, MAPK1, KCNG1, RP11-544M22.13, ZFP30, ZNF547, SELENOK, ADH4, SEPTIN1, RP11-226E21.4, EIF2S2, CETN2, RPL7P44, CICP27, HSPA12A, PSMG1,
FAM47E, SEPTIN7P2, SLX1A, LAMTOR1, SLC25A39, MIMS2, PRKN, BAG6, GTF2IP13, GFAP, ZNF286A, LTB4R, FTH1P16, IMPA2, KLHDC1, SCAPER, IL10RB, EPN1, CFAP300, AKT1S1, SIRT2, AQP6, RP11-96C23.11, CCL22, ZNF667,
GOLGA8R, DCAF10, NRBF2, ZRSR2, SPAG7, LA16C-3G11.7, TSC22D4, TOGARAM2, RPL7P23, SLC24A4, CRX, RP11-648O15.1, MITD1, BLVRB, F2RL3, UTP15, AL513523.1, AL513523.2, AC104389.1, LRRC37A, ZNF614, SMPD3, VAMP2, RP11-291L19.1, HSP90AB3P,
KATNAL2, RNF125, ARHGEF9, DDX25, PGAM1, GABRA2, NREP, CENPL, PIGX, GRK3, PPP2R3B, HAUS1, RP11-34P1.1, EDRF1, AC139143.2, PPIL3, NFE2L2, CMB9-22P13.1, ZNF529, SLC27A5, DENND1A, CTC-260F20.3, RBM8A, KLHL42, FBXO7,
PRR23C, SFMBT1, PRDM15, CYSTM1, CACNG8, CALM2P2, JSRP1, SLC36A2, DGCR5, FNBP1P1, TIPE1, PSMD10P2, RP11-64C12.3, MSRB3, CC2D2A, PSME4, SYT15, DOC2A, ZNF266, DCTN6, RHD, MPP1, KRT18P59, KIR3DX1, BKGD,
EIF5AL1, SLC35E2A, RPL21P135, CIAO2B, TAF11, ZNF280C, GNG4, ZNF347, TAC4, COQ6, BMAL2, SYT5, GLB1L, FAM184B, ESCO2, MTND4P35, FOXK2, RP11-390M11.1, MAP3K12, BPNT1, ZNF718, INGX, TRIQK, CEP135, CNEP1R1
